Disease: Congenital absence of liver
Species: Homo sapiens
Database: DisGeNET, all sources
UMLS: C0266258
Class: Congenital Abnormality

Score below 0.1, mostly text-mined (25):
- ERBB2 (erb-b2 receptor tyrosine kinase 2)
- JAG1 (jagged canonical Notch ligand 1)
- APOA1 (apolipoprotein A1)
- ARG1 (arginase 1)
- BMI1 (BMI1 proto-oncogene, polycomb ring finger)
- EPHA4 (EPH receptor A4)
- EPHB2 (EPH receptor B2)
- ESR1 (estrogen receptor 1)
- FABP3 (fatty acid binding protein 3)
- FGFR1 (fibroblast growth factor receptor 1)
- GATA4 (GATA binding protein 4)
- GPT (glutamic--pyruvic transaminase)
- IL6 (interleukin 6)
- TNFRSF9 (TNF receptor superfamily member 9)
- MAT1A (methionine adenosyltransferase 1A)
- MYL3 (myosin light chain 3)
- SST (somatostatin)
- STAT3 (signal transducer and activator of transcription 3)
- TP53 (tumor protein p53)
- CD274 (CD274 molecule)
- GSC (goosecoid homeobox)
- LINC01194 (long independently transcribed non-coding RNA 1194)
- MIR122 (microRNA 122)
- MIR493 (microRNA 493)
- COMMD3-BMI1 (COMMD3-BMI1 readthrough)
